Organism: Homo sapiens
Source: Harmonizome dataset PANTHER Pathways
Set type: pathway
Association: protein-pathway associations from curated pathways
Measurement: association by literature curation

Genes (26):
GNA11, GNA14, GNAQ, HRH1, ITPR1, ITPR2, ITPR3, PLCB1, PLCB2, PLCB3, PLCB4, PLCD1, PLCD4, PLCE1, PLCG1, PLCG2, PLCZ1, PRKCA, PRKCB, PRKCD, PRKCE, PRKCG, PRKCH, PRKCI, PRKCQ,
PRKCZ

Set: Histamine H1 receptor mediated signaling pathway
Link: http://www.pantherdb.org/pathway/pathDetail.do?clsAccession=P04385
